H3K36me3 CH12.LX mm9 (part 2 of 2)
Mus musculus, Enrichr library ENCODE Histone Modifications 2015

Set type: genes marked by a histone modification in a cell type, from ChIP-seq
Resource: http://genome.ucsc.edu/ENCODE/downloads.html

Genes, continued:
Mir19a, Mir19b-1, Mir1a-2, Mir1b, Mir200c, Mir202, Mir207, Mir20a, Mir215, Mir219a-1, Mir219a-2, Mir21a, Mir22, Mir22hg, Mir23a, Mir23b, Mir24-1, Mir24-2, Mir25, Mir26a-2, Mir26b, Mir27a, Mir27b, Mir296, Mir298,
Mir29a, Mir29b-2, Mir29c, Mir301, Mir301b, Mir302a, Mir302b, Mir302c, Mir302d, Mir3057, Mir3058, Mir3060, Mir3061, Mir3062, Mir3064, Mir3066, Mir3067, Mir3068, Mir3069, Mir3074-1, Mir3074-2, Mir3075, Mir3076, Mir3077, Mir3082,
Mir3087, Mir3088, Mir3091, Mir3094, MIR3096, MIR3096B, Mir3097, Mir30c-1, Mir30e, Mir31, Mir3101, Mir3102, Mir3103, Mir3104, Mir3108, Mir3112, Mir32, Mir320, Mir322, Mir324, Mir326, Mir328, Mir33, Mir330, Mir331,
Mir343, Mir3473c, Mir3473d, Mir3474, Mir350, Mir351, Mir3572, Mir365-2, Mir367, Mir374b, Mir374c, Mir421, Mir451a, Mir466i, Mir467f, Mir497, Mir503, Mir5046, Mir5104, Mir5113, Mir5114, Mir5116, Mir5121, Mir5123, Mir5129,
Mir5134, Mir5136, Mir546, Mir568, Mir599, Mir664, Mir671, Mir674, Mir677, Mir678, Mir684-1, Mir687, Mir693, Mir697, Mir698, Mir7-1, Mir700, Mir702, Mir704, Mir706, Mir709, Mir711, Mir719, Mir744, Mir761,
Mir804, Mir875, Mir877, Mir9-2, Mir92-1, Mir93, Mir96, Mir98, Mirlet7a-1, Mirlet7d, Mirlet7f-1, Mirlet7f-2, Mirlet7g, Mirlet7i, Mirt1, Mis18a, Mitd1, Mknk1, Mknk2, Mlh3, Mllt1, Mllt3, Mllt6, Mlst8, Mlx,
Mm2pr, Mmab, Atr, Mmp14, Mmp21, Mmp23, Mms22l, Mnmip1, Mob3a, Mob3c, Mgat2, Mon1a, Mon1b, Morc2a, Morf4l1-ps1, Morrbid, Mov10, Mpc1l, Mplkipl1, Mpp4, Mppe1, Mrc2, Mre11a, Mrgpre, Mrm2, Mrm3,
Mrpl12, Mrpl15, Mrpl16, Mrpl17, Mrpl20, Mrpl28, Mrpl3, Mrpl34, Mrpl39, Mrpl46, Mrpl49, Mrps11, Mrps12, Mrps14, Mrps16, Mrps17, Mrps18b, Mrps2, Mrps21, Mrps26, Mrps27, Mrps34, Mrto4, Mms19, Msantd4,
Msh2, Msh3, Msh4, Msh6, Msi1, Msl1, Msmp, Msrb1, Msrb2, Mss51, Mst1, Mta1, Mta2, Mtarc1, Mtbp, Mtch1, Psap, Mtdh, Mterf1a, Mterf4, Mtf1, Mtf2, Mtg1, Mtg2, Mtmr10, Mtmr12,
Mtmr14, Mtmr9, Mto1, Mtor, Mtr, Mtrf1l, Mtrr, Mttp, Mtx1, Mtx3, Mul1, Mustn1, Mvp, Mxd1, Mxra8, Mybpc2, Mybpc3, Mydgf, Myl6b, Mylpf, Myo18a, Naa10, Naa25, Naa35, Nabp2,
Nadk, Naglu, Nagpa, Naip6, Nap1l5, Naprt, NAT6, Nat9, Nbeal2, Ncbp2, Nckap1l, Nckipsd, Ncoa4, Ncoa6, Ncor1, Ndor1, Drg1, Ndst1, Ndst2, Ndufa10, Ndufa11, Ndufa12, Ndufa13, Ndufa3, Ndufa7,
Ndufab1, Ndufaf1, Ndufaf2, Ndufaf3, Ndufaf5, Ndufaf7, Ndufaf8, Ndufb10, Ndufb11, Ndufs3, Ndufv1, Ndufv3, Neat1, Necab2, Necab3, Nectin1, Nefh, Neil1, Nek11, Nek2, Nek3, Nek4, Nek5, Nek8, Nek9,
Nelfb, Nelfe, Nemf, Net1, Neu1, Neurl2, Neurl4, Nexn, Nfe2, Nfkb1, Nfkb2, Nfkbia, Nfkbib, Nfkbid, Nfkbie, Nfkbiz, Nfs1, Nfu1, Nfx1, Nfya, Ngdn, Ngly1, Ngrn, Nherf4, Nhlrc3,
Nhp2, Niban2, Niban3, Nif3l1, Nip7, Nipa2, Nipal3, Nkiras2, Nkpd1, Nkx6-2, Nlgn2, Nlrc3, Nlrc4, Nlrc5, Nmb, Nmnat1, Nmrk1, Nmrk2, Nmt1, Nnat, Noazfp, Nob1, Nol6, Nol7, Nol9,
Nom1, Nop14, Nop2, Nop56, Nop9, Noxa1, Noxo1, Noxred1, Npb, Npcd, Npff, Nploc4, Nr1h2, Nr1i2, Nr2c1, Nr2c2, Nr2f6, Nr3c1, Nras, Nrbf2, Nrde2, Nrn1l, Nscme3l, Nsd2, Nsd3,
Nsfl1c, Nsmce1, Nsmce2, Nsun2, Ntmt1, Ntpcr, Nubp1, Nubp2, Nubpl, Nucks1, Nudcd1, Nudcd2, Nudcd3, Nudt14, Nudt16, Nudt17, Nudt18, Nudt21, Nudt22, Nutf2, Nxf1, Nxf7, Nxpe3, Nxpe4, Nxt1,
Oaz1, Oaz1-ps, Obi1, Obscn, Ociad1, Ogfod2, Ola1, Olfml3, Omg, Oosp2, Opa1, Opa3, Or10aa1, Or10ak16, Or10ak7, Or10ak8, Or10z1, Or1o4, Or55b10, Orai1, Orai2, Orai3, Orm2, Ormdl1, Ormdl2,
Ormdl3, Os9, Osbpl2, Osbpl7, Oscp1, Oser1, Osgep, Osm, Otoa, Otud6a, Otulin, Ovca2, Oxa1l, Oxct2a, Oxld1, P2ry14, P4hb, Pabir1, Pabpc1, Pabpc4, Pabpn1, Pabpn1l, Pacrgl, Pacs1, Paf1,
Pagr1a, Paip2b, Pak2, Pak4, Pan3, Paox, Papola, Papolg, Pard6a, Pard6g, Parg, Park7, Parl, Parn, Parp1, Parp2, Parp3, Parp4, Parp9, Pars2, Particl, Parvg, Pask, Patl1, Patz1,
Pax5, Pbdc1, Pcbd2, Pcbp2, Pcdh8, Pcdhb16, Pcdhb17, Pcdhb18, Pcdhb19, Pcdhb20, Pcdhb21, Pcdhb22, Pcdhga12, Pcdhga2, Pcdhga5, Pcdhgb1, Pcdhgb2, Pcdhgb5, Pcdhgb6, Pcdhgb7, Pcdhgb8, Pcdhgc3, Pcdhgc4, Pcdhgc5, Pced1a,
Pced1b, Pcgf1, Pcgf6, Pcid2, Pcif1, Pck2, Pclaf, Pcna, Pcnx3, Pcolce, Pcp2, Pcyox1l, Pdap1, Pdcd5, Pdcd6ip, Pde1c, Pde4a, Pde6a, Pde6g, Pdf, Pdpk1, Pdrg1, Pds5a, Pdxp, Pdzd11,
Pebp1, Pecam1, Peg13, Pelp1, Perm1, Pet100, Pex11b, Pex12, Pex39, Pfas, Pfdn6, Pfkfb1, Pgam1, Pgam2, Pgam5, Pgap2, Pgap3, Pgbd1, Pgghg, Pglyrp1, Pgpep1, Pgp, Phaf1, Phb1, Phf1, Phf10,
Phf11c, Phf12, Phf13, Phf14, Phf19, Phf23, Phf3, Phkg1, Phldb3, Phlpp1, Phospho2, Phpt1, Phrf1, Phxr4, Phykpl, Pi4ka, Pias4, Pibf1, Pick1, Pif1, Pigbos1, Pigc, Pigo, Pigs, Pigt,
Pigw, Pigx, Pigyl, Pigz, Pik3cd, Pim1, Pim2, Pim3, Pimreg, Pin1, Pip5k1a, Pip5k1c, Pip5kl1, Pira11, Pira2, Pira4, Pira7, Pithd1, Pitpnm1, Pja1, Pkig, Plagl2, Plec, Plekha4, Plekha8,
Plekhg2, Plekhh3, Plekhj1, Plekhm1, Plekhm2, Plekhn1, Plekho1, Plgrkt, Plin2, Plp1, Plpp2, Plpp5, Plrg1, Plscr1, Plscr2, Plscr3, Plxna1, Plxnb1, Plxnb2, Pmch, Pnisr, Pnldc1, Pnma1, Pnn, Pnoc,
Pnpla6, Pnrc2, Podxl2, Pofut1, Pofut2, Poglut1, Pold4, Pole3, Polg2, Polr1h, Polr3c, Pomgnt1, Pomk, Pop1, Pop4, Pop7, Pou2af3, Pou5f2, Pou6f1, Ppa1, Ppa2, Ppan, Ppat, Ppcs, Ppia,
Ppib, Ppid, Ppie, Ppif, Ppifos, Ppig, Ppih, Ppil1, Ppil2, Ppil3, Ppil4, Ppil6, Ppip5k1, Ppm1d, Ppm1f, Ppm1m, Ppp1ca, Ppp1cc, Ppp1r10, Ppp1r15a, Ppp1r18, Ppp1r2, Ppp1r2-ps3, Ppp1r27, Ppp1r37,
Ppp1r7, Ppp1r8, Ppp2ca, Ppp2cb, Ppp3cb, Ppp4r1l-ps, Ppwd1, Praf2, Pram1, Prc1, Prcc, Prdm10, Prdx1, Prdx2, Prdx3, Prdx5, Preb, Prelid1, Prelid3b, Prickle3, Prim2, Prkar1a, Prkcb, Prkcd, Prkce,
Prkcg, Prkcsh, Prkd2, Prkdc, Prkrip1, Prmt1, Prmt2, Prmt2ip, Prmt3, Prmt5, Prmt6, Prmt7, Prnd, Prob1, Proca1, Prorp, Prox2, Prpsap1, Prr18, Prr22, Prr3, Prr7, Prrc2a, Prrc2c, Prrt2,
Prss33, Prss53, Psd3, Psd4, Pskh1, Psma1, Psma2, Psma3, Psma4, Psma5, Psma7, Psmb1, Psmb2, Psmb3, Psmb4, Psmb5, Psmb6, Psmb7, Psmb8, Psmb9, Psmc1, Psmc2, Psmc3, Psmc4, Psmc5,
Psmc6, Psmd13, Psmd14, Psmd2, Psmd3, Psmd4, Psmd5, Psmd6, Psmd7, Psmd8, Psmd9, Psme1, Psme2, Psme3, Psmf1, Psmg1, Psmg2, Psmg3, Psmg4, Psors1c2, Psph, Pspn, Pstk, Tep1, Ptgir,
Ptma, Ptov1, Ptp4a2, Ptpa, Ptpn1, Ptpn2, Ptpn6, Ptpn7, Ptpra, Ptprcap, Ptprs, Ptprv, Ptrh2, Ptrhd1, Pttg1, Pvalb, Pwwp3a, Pygo2, Qars1, Qng1, Qpctl, Qrich1, Qtgal, Qtman, Qtrt1,
R3hcc1, R3hcc1l, R3hdm2, R3hdm4, Rab11fip4os1, Rab24, Rab25, Rab3gap1, Rab3gap2, Rab3ip, Rab40c, Rab43, Rab7, Rabep1, Rabep2, Rabepk, Rabggta, Rabggtb, Rac3, Racgap1, Rae1, Rai14, Ranbp10, Rasgrp2, Rasip1,
Rasl10a, Rasl11b, Rassf1, Raver1, Rbbp4, Rbis, Rbm10, Rbm15, Rbm15b, Rbm17, Rbm18, Rbm19, Rbm22, Rbm28, Rbm3, Rbm34, Rbm38, Rbm39, Rbm3os, Rbm41, Rbm42, Rbm45, Rbm48, Rbm4b, Rbm7,
Rbm8a, Rbmxl1, Rcc2, Rce1, Rcor2, Rcsd1, Pan2, Rdh5, Recql4, Reep2, Reep3, Reep4, Reep5, Rell2, Renbp, Rep15, Rex1bd, Rexo5, Rfc3, Rfng, Rftn1, Rfxank, Rhbdl1, Rhobtb1, Rhot2,
Ric8a, Rilp, Rilpl2, Rin1, Rin3, Rinl, Ripor2, Rit1, Rlf, Rnase6, Rnaseh2a, Rnaseh2c, Rnf113a1, Rnf115, Zfp36, Rnf151, Rnf214, Rnf215, Rnf216, Rnf223, Rnf225, Rnf40, Rnf6, Rngtt, Romo1,
Ropn1l, Rp1, Rpl10, Rpl11, Rpl12, Rpl13, Rpl14, Rpl15, Rpl17, Rpl18, Rpl19, Rpl21, Rpl22, Rpl23, Rpl24, Rpl26, Rpl27, Rpl27a, Rpl28, Rpl29, Rpl30, Rpl31, Rpl32, Rpl34, Rpl35,
Rpl36, Rpl36al, Rpl36a, Rpl37, Rpl37rt, Rpl38, Rpl39, Rpl41, Rpl7a, Rpl7l1, Rpl8, Rplp0, Rplp1, Rplp2, Rplp2-ps1, Rpp25, Rprd1a, Rprd1b, Rps11, Rps12, Rps15, Rps15a-ps4, Rps15a-ps6, Rps16, Rps2, Rps20,
Rps21, Rps26, Rps27a, Rps27rt, Rps28, Rps4x, Rps6, Rps6ka4, Rps6kb2, Rptoros, Rpusd2, Rpusd3, Rpusd4, Rrad, Rraga, Rragc, Rrbp1, Rrh, Rrm1, Rrm2, Rrn3, Rrp1, Rrp36, Rrp9, Rsad1,
Rsl24d1, Rsph9, Rsrc2, Rsrp1, Rtca, Rtcb, Rusc1, Rwdd2b, Rwdd3, S1pr4, Saal1, Samd1, Sap18, Sap18b, Sap30l, Sapcd1, Sapcd2, Sar1a, Sar1b, Sarm1, Sarnp, Sars2, Sart1, Sart3, Sash3,
Sass6, Satb2, Saxo2, Saxo6, Sbds, Sbsn, Sc5d, Scaf11, Scamp3, Scarb2, Scarf1, Scarna10, Scarna13, Scarna3b, Scarna6, Scarna8, Scarna9, Scd1, Scg5, Scn1b, Sco2, Scpep1, Scyl1, Scyl2, Scyl3,
Sdhaf1, Sdhaf2, Sdhaf3, Sdhaf4, Sdhd, Sebox, Sec13, Sec14l2, Sec24c, Sec61b, Sec61g, Secisbp2, Selenof, Selenoh, Selenok, Selenos, Selplg, Senp2, Senp3, Sephs2, Sla, Septin1, Septin10, Serinc3, Spic,
Serpind1, Serpinf1, Serpinf2, Set, Setd1a, Setd2, Setd3, Setd6, Sez6l2, Wbp4, Sf3a1, Sf3a3, Sf3b2, Sf3b5, Sfr1, Sft2d3, Sfxn1, Sfxn3, Sfxn4, Sgo1, Sh2b1, Sh2b2, Sh2b3, Sh2d4a, Sh2d5,
Sh3bgrl3, Sh3glb1, Sh3glb2, Sh3pxd2a, Sh3pxd2b, Sharpin, Shcbp1, Shfl, Shld2, Shprh, Shq1, Siah1b, Sidt2, Sigmar1, Sipa1, Sipa1l1, Sipa1l2, Sir2l1, Siral2, Sirt3, Sirt5, Sirt7, Six2, Six6, Skic2,
Skic3, Skp1, Slain1os, Slamf9, Slbp, Slc15a3, Slc15a4, Slc16a1, Slc16a11, Slc16a13, Slc16a4, Slc16a8, Slc17a5, Slc17a9, Slc18a1, Slc22a15, Slc22a20, Slc23a1, Slc25a10, Slc25a11, Slc25a12, Slc25a15, Slc25a16, Slc25a17, Slc25a18,
Slc25a19, Slc25a2, Slc25a20, Slc25a22, Slc25a23, Slc25a26, Slc25a28, Slc25a29, Slc25a32, Slc25a33, Slc25a34, Slc25a35, Slc25a37, Slc25a38, Slc25a39, Slc25a40, Slc25a44, Slc25a45, Slc25a47, Slc25a51, Slc26a1, Slc26a10, Slc26a11, Slc27a3, Slc2a4rg-ps,
Slc30a1, Slc30a5, Slc30a7, Slc30a9, Slc31a2, Slc35a2, Slc35a4, Slc35b3, Slc35d1, Slc35e3, Slc37a4, Slc38a12, Slc38a2, Slc39a2, Slc39a3, Slc39a7, Slc3a2, Slc41a1, Slc43a3, Slc45a4, Slc46a1, Slc46a3, Slc47a1, Slc47a2, Slc48a1,
Slc4a1ap, Slc4a2, Slc4a7, Slc4a8, Slc50a1, Slc52a2, Slc5a3, Slc5a5, Slc5a6, Slc66a2, Slc66a3, Slc6a12, Slc6a9, Slc7a5, Slc7a6os, Slc9d1, Slf2, Slfn10, Slfn2, Slfn3, Slfnlnc, Sltm, Slu7, Slx1b, Slx4,
Slx4ip, Slx9, Smarcad1, Smarcd1, Smarcd2, Smarce1, Smc2, Smc3, Smc4, Smco3, Smg1, Smg5, Smg6, Smg7, Smg8, Smg9, Smim18, Smim20, Smim22, Smim26, Smim33, Smim41, Smim5, Smim7, Smoc1,
Smu1, Smyd2, Smyd4, Snap23, Snap29, Snap47, Snapc5, Snd1, Snf8, Snhg16, Snhg4, Snhg6, Snhg8, Snhg9, Snora15, Snora16a, Snora17, Snora19, Snora20, Snora21, Snora23, Snora24, Snora26, Snora28, Snora2b,
Snora3, Snora30, Snora31, Snora33, Snora34, Snora36b, Snora41, Snora43, Snora44, Snora47, Snora52, Snora5c, Snora61, Snora62, Snora64, Snora65, Snora68, Snora69, Snora70, Snora74a, Snora75, Snora78, Snora7a, Snora81, Snord100,
Snord104, Snord11, Snord110, Snord111, Snord12, Snord15b, Snord16a, Snord17, Snord19, Snord1a, Snord1b, Snord2, Snord22, Snord23, Snord32a, Snord33, Snord34, Snord35a, Snord35b, Snord37, Snord38a, Snord42a, Snord42b, Snord45b, Snord45c,
Snord47, Snord49a, Snord49b, Snord4a, Snord52, Snord53, Snord55, Snord57, Snord58b, Snord65, Snord67, Snord68, Snord69, Snord7, Snord70, Snord71, Snord72, Snord73a, Snord73b, Snord8, Snord82, Snord83b, Snord85, Snord87, Snord88a,
Snord88c, Snord89, Snord90, Snord91a, Snord92, Snord93, Snord96a, Snord99, Snrnp200, Snrnp70, Snrpd1, Snrpd2, Snrpd3, Snu13, Snw1, Snx16, Snx17, Snx18, Snx2, Snx20, Snx22, Snx25, Snx3, Snx4, Snx5,
Snx6, Acat2, Socs1, Socs2, Socs3, Socs4, Socs6, Socs7, Sod1, Sorl1, Sort1, Sos1, Sowaha, Sowahc, Sox15, Sp140l1, Spaca4, Spaca9, Spag1, Spata1, Spata17, Spata24, Spata25, Spata2l, Spata32,
Spata33, Spata6l, Spcs1, Spef1l, Spg7, Sphk2, Spi1, Spib, Spin1, Spire1, Spmap1, Spmip1, Spmip10, Spmip11, Spock2, Spring1, Sprtn, Spsb2, Sptan1, Sptbn1, Sra1, Srd5a1, Srd5a3, Srebf1, Add1, Srek1,
Srp14, Srp68, Srp72, Srpk1, Srpk3, Srsf2, Srsf5, Ssbp1, Ssbp3, Ssbp4, Ssh3, Ssr2, Ssr4, Ssx2ip, St3gal1, St3gal2, St3gal3, St6galnac2, St6galnac4, St6galnac6, Stac3, Stambp, Stk11, Stkld1, Stmn1-rs1,
Stmp1, Stoml2, Ston1, STRA13, Strada, Stradb, Strap, Strc, Strn4, Stum, Stxbp2, STXBP3A, Sult1a1, Sumf1, Sumf2, Sumo1, Sumo2, Sumo3, Supt16, Supt4b, Susd2, Svil, Syce1l, Syce2, Syna,
Syne3, Syne4, Syngr2, Syngr3, Syngr4, Synj1, Synrg, Syt11, Tacc3, Taco1, Taf1d, Taf2, Taf6l, Tagln, Tagln3, Tapbp, Tapbpl, Tarbp1, Tas1r3, Tasor, Tbc1d10c, Tbc1d22bos, Tbk1, Tbl2, Tbl3,
Tbr1, Tbx6, Tbxa2r, Tcap, Tceanc2, Tcf20, Tcf7, Tchp, Tcp1, Tcta, Tctn2, Tdg-ps2, Tdp1, Tdp2, Tecr, Tedc1, Tedc2, Tefm, Tekt2, Tektip1, Ten1, Tent5a, Tent5d, Terb1, Terc,
Tert, Tet3, Tex13b, Tex261, Tex264, Tex52, Tex54, Tfam, Tfb1m, Tfb2m, Tfcp2, Tfip11, Tfpt, Tgds, Tgfb1, Tgfb1i1, Tgfb2, Tgif1, Thada, Thoc2l, Thtpa, Thumpd1, Thumpd2, Thumpd3, Ticam1,
Ticam2, Tifab, Tigd3, Timeless, Timm44, Timm50, Timm8b, Timmdc1, Timp3, Timp4, Tirap, Tlcd1, Tll2, Tlnrd1, Tm2d2, Tm2d3, Tm6sf2, Tm7sf2, Tma16, Tma7, Tmbim4, Tmc4, Tmc6, Tmcc3, Tmco1,
Tmco6, Tmem116, Tmem120a, Tmem126b, Tmem141, Tmem150a, Tmem154, Tmem161a, Tmem167b, Tmem176a, Tmem176b, Tmem179b, Tmem181a, Tmem181b-ps, Tmem183a, Tmem184b, Tmem184c, Tmem185b, Tmem190, Tmem200b, Tmem201, Tmem203, Tmem204, Tmem208, Tmem209,
Tmem210, Tmem214, Tmem216, Tmem222, Tmem223, Tmem230, Tmem234, Tmem235, Tmem240, Tmem242, Tmem253, Tmem258, Tmem269, Tmem38a, Tmem41a, Tmem79, Tmem81, Tmem86b, Tmem88, Tmem89, Tmem94, Tmem95, Tmod4, Tmsb10, Tmub2,
Tmx2, Tmx3, Tnf, Tnfrsf13b, Tnfrsf13c, Tnfrsf18, Tnfrsf4, Tnfsf13, Tnfsf8, Tnfsf9, Tnip1, Tnk2os, Tomm20, Tomm22, Tomm34, Tomm40, Tomm5, Tomm6, Tomm7, Tonsl, Tpcn2, Tprg1l, Tpst2, Traf2, Traf3,
Traf4, Traf7, Trak1, Trap1, Trappc10, Trappc12, Trappc2l, Trappc6a, Trappc6b, Treml2, Trex1, Trex2, Trhr2, Triap1, Trib3, Trim17, Trim34b, Trim65, Trim7, Trip6, Trir, Trmo, Trmt1, Trmt10c, Trmt11,
Trmt112, Trmt13, Trmt44, Trmt5, Trmt6, Trnt1, Troap, Trp53, Trp53inp1, Trp53tg5, Trp63, Trpt1, Trub1, Trub2, Tsacc, Tsc22d2, Tsnaxip1, Tspan31, Tspan32, Tspoap1, Tsr1, Tsr3, Tssk3, Tssk4, Tstd1,
Ttc1, Ttc13, Ttc14, Ttc16, Ttc19, Ttc21a, Ttc27, Ttc28, Ttc3, Ttc32, Ttc33, Ttc36, Ttc38, Ttc4, Ttc5, Ttc7, Ttc7b, Ttc9b, Ttc9c, Ttf1, Ttf2, Tti1, Tti2, Ttyh2, Tuba1b,
Tubb2a-ps2, Tubb4a, Tubb4b, Tubgcp2, Tubgcp3, Tubgcp4, Tubgcp5, Tubgcp6, Tufm, Tug1, Tusc2, Tut1, Tvp23b, Twf2, Txk, Txlna, Txlnb, Txn2, Txnl4a, Txnl4b, Txnrd2, Tyk2, Tymp, Tyw2, Tyw5,
Ubap1l, Ubb-ps, Ubc, Ube2a, Ube2b, Ube2c, Ube2d2b, Ube2d3, Ube2e3, Ube2f, Ube2g2, Ube2i, Ube2j2, Ube2m, Ube2n, Ube2o, Ube2q1, Ube2s, Ube2z, Ube3b, Ube3c, Ube4a, Ubfd1, Uba52, Ubiad1,
Ubl4a, Ubox5, Ubqln4, Ubxn1, Ubxn6, Ubxn7, Uchl4, Uckl1, Ucn2, Uevld, Ufc1, Ufl1, Ufm1, Ugcg, Ugp2, Ugt1a2, Ugt1a5, Ugt1a6b, Ulk3, Umps, Unc119, Unc45a, Unc50, Unc93b1, Unkl,
Upf3a, Upf3b, Upk1a, Uqcc5, Uqcr10, Uqcr11, Uqcrc1, Uqcrc2, Urb2, Urgcp, Urod, Usb1, Use1, Usf1, Usf2, Usf3, Usp14, Usp16, Usp19, Usp20, Usp21, Usp22, Usp27x, Usp28, Usp30,
Usp31, Usp33, Usp34, Usp35, Usp36, Usp38, Usp39, Usp40, Usp46, Usp48, Usp54, Utf1, Utp11, Utp14a, Utp23, Utp25, Uvssa, Uxs1, Vamp1, Vamp2, Vamp3, Vamp4, Vamp8, Vapb, Vars1,
Vars2, Vasn, Vat1, Vav2, Vcan, Vcpip1, Vcpkmt, Vdac1, Vdac2, Vdac3, Vegfb, Vipas39, Vkorc1, Vmn2r29, Vpreb3, Vps13d, Vps26c, Vps45, Vps51, Vps52, Vps53, Vrk1, Vrk3, Wbp1, Wdfy4,
Wdr1, Wdr13, Wdr18, Wdr27, Wdr3, Wdr4, Wdr45, Wdr45b, Wdr46, Wdr5, Wdr6, Wdr83, Wfikkn1, Wfikkn2, Wnk1, Wnk4, Wnt10a, Wrap53, Wrap73, Wrnip1, Wwtr1, Xab2, Xbp1, Xpa, Xpc,
Xrcc1, Xrcc2, Xrcc3, Xrcc5, Xrcc6, Xrra1, Yae1d1, Yars1, Yif1a, Yipf1, Yipf2, Yipf3, Yipf4, Yipf5, Yju2, Ykt6, Ylpm1, Yod1, Ypel3, Ythdc1, Ythdc2, Ythdf1, Ythdf2, Ywhaz, Yy2,
Zbed6, Zbp1, Zbtb11os1, Zbtb12, Zbtb2, Zbtb22, Zbtb24, Zbtb3, Zbtb32, Zbtb38, Zbtb47, Zbtb6, Zbtb8os, Zbtb9, Zc2hc1b, Zc3h10, Zc3h12c, Zc3h18, Zc3h3, Zcchc10, Zcchc17, Zcchc9, Zdhhc3, Zdhhc4, Zdhhc6,
Zdhhc7, Zdhhc8, Zdhhc9, Zfand2a, Zfand2b, Zfp112, Zfp119b, Zfp12, Zfp207, Zfp267, Zfp280b, Zfp281, Zfp287, Zfp35, Zfp36l1, Zfp36l2, Zfp39, Zfp41, Zfp414, Zfp451, Zfp455, Zfp511, Zfp523, Zfp524, Zfp526,
Zfp551, Zfp553, Zfp566, Zfp568, Zfp574, Zfp579, Zfp580, Zfp593, Zfp593os, Zfp595, Zfp597, Zfp598, Zfp599, Zfp605, Zfp606, Zfp607a, Zfp617, Zfp622, Zfp628, Zfp629, Zfp637, Zfp639, Zfp644, Zfp646, Zfp647,
Zfp652, Zfp653, Zfp654, Zfp655, Zfp658, Zfp661, Zfp664, Zfp668, Zfp672, Zfp68, Zfp687, Zfp688, Zfp689, Zfp691, Zfp692, Zfp696, Zfp703, Zfp706, Zfp708, Zfp709, Zfp719, Zfp72, Zfp738, Zfp74, Zfp740,
Zfp746, Zfp747, Zfp747l1, Zfp748, Zfp750, Zfp758, Zfp764, Zfp764l1, Zfp768, Zfp771, Zfp775, Zfp780b, Zfp781b, Zfp783, Zfp784, Zfp787, Zfp788, Zfp790, Zfp799, Zfp800, Zfp810, Zfp825, Zfp830, Zfp831, Zfp839,
Zfp865, Zfp866, Zfp867, Zfp869, Zfp870, Zfp871, Zfp930, Zfp933, Zfp934, Zfp935, Zfp939, Zfp940, Zfp942, Zfp943, Zfp948, Zfp952, Zfp953, Zfp954, Zfp955b, Zfp956, Zfp958, Zfp959, Zfp963, Zfpl1, Zglp1,
Zkscan4, Zmat2, Zmiz2, Zmynd15, Znfx1, Znhit2, Znrd2, Zranb1, Zranb2, Zranb3, Zrsr2, Zrsr2-ps1, Zscan18, Zscan2, Zscan25, Zswim1, Zswim9, Zw10, Zwint, Zxda, Zxdb, Zxdc, Zzz3
